Disease: X-linked myopathy with excessive autophagy
Species: Saccharomyces cerevisiae S288C
Database: Alliance of Genome Resources disease annotations
Description: A myopathy that is characterized by childhood onset of progressive muscle weakness and atrophy primarily affecting the proximal muscles in males between 5 and 10 years old, has material basis in mutation in the VMA21 gene on chromosome Xq28.
Identifier: DOID:0050760
Synonyms: MEAX; XMEA
Parent terms: is a X-linked recessive disease; is a myopathy
Evidence codes: IEA electronic annotation; ISS sequence or structural similarity

Associated genes (1):
- VMA21 (Vma21p): implicated via orthology, IEA based on VMA21 (Hsa) | implicated, ISS based on VMA21 (Hsa) PMID:27916343
